Compounds and their targets, Probes & Drugs
Organism: Homo sapiens

PD191690: SSTR5 (cellular pActivity 9.55)
US8569313, Inhibitor 15: ST14 (biochemical pActivity 10.16)
PD119272: ST14 (biochemical pActivity 6.69); F2 (biochemical pActivity 5.57); PLAU (biochemical pActivity 5.71)
US8569313, Inhibitor 19: ST14 (biochemical pActivity 7.61)
US8569313, Inhibitor 18: ST14 (biochemical pActivity 8.09)
US8569313, Inhibitor 14: ST14 (biochemical pActivity 8.38)
PD004270: ST14 (cellular pActivity 6.34)
MD5: ST14 (inhibitor; biochemical pActivity 7.0; cellular pActivity 6.45); F2 (biochemical pActivity 6.92); TMPRSS6 (inhibitor; biochemical pActivity 8.47; cellular pActivity 7.66)
Soyasaponin Bb: ST3GAL1 (cellular pActivity 5.64)
Lithocholylglycine: ST3GAL2 (biochemical pActivity 4.6)
Cytidine-5'-Monophosphate: ST3GAL3 (biochemical pActivity 4.19); ST6GAL1 (biochemical pActivity 4.19)
SPP-002: ST6GAL1 (biochemical pActivity 4.78)
Lith-O-Asp: ST6GAL1 (biochemical pActivity 4.78); ST3GAL3 (biochemical pActivity 4.92); ST3GAL1 (biochemical pActivity 4.41)
STAMBP-IN-1: STAMBP (cellular pActivity 6.48)
LDN 193188: STARD7 (biochemical pActivity 4.2); STARD10 (biochemical pActivity 4.92); PCTP (biochemical pActivity 5.39)
Peptidomimetic analog 5: STAT1 (biochemical pActivity 4.38); STAT3 (biochemical pActivity 4.38; cellular pActivity 4.38)
PD046442: STAT1 (biochemical pActivity 5.0); STAT3 (biochemical pActivity 6.55)
SD-36: STAT1 (biochemical pActivity 6.0); STAT4 (biochemical pActivity 6.0); STAT3 (degrader, inhibitor; biochemical pActivity 7.36; cellular pActivity 7.38)
ZDZ-553: STAT1 (inhibitor; biochemical pActivity 6.06)
lirodegimod: STAT3 (binding agent)
KT-333: STAT3 (binding agent)
SD-965: STAT3 (binding agent)
compound 8u [PMID: 31999451]: STAT3 (binding agent; biochemical pActivity 6.28); IDO1 (inhibitor; biochemical pActivity 7.1)
STAT3-IN-13: STAT3 (binding agent; biochemical pActivity 6.34; cellular pActivity 7.24)
STAT3 inhibitor 8q: STAT3 (binding agent; biochemical pActivity 6.96; cellular pActivity 6.96)
SD-91: STAT3 (binding agent; biochemical pActivity 7.9; cellular pActivity 7.55)
NSC 74859: STAT3 (biochemical pActivity 4.07; cellular pActivity 5.0); CTDSP1 (biochemical pActivity 5.33); SIRT5 (biochemical pActivity 5.38)
Oxazole derivative 1: STAT3 (biochemical pActivity 4.24; cellular pActivity 4.24)
TELOCINOBUFAGIN: STAT3 (biochemical pActivity 4.3)
ISOALANTOLACTONE: STAT3 (biochemical pActivity 4.34); NLRP3 (cellular pActivity 5.18); MYB (cellular pActivity 4.72)
PMID26394986-Compound-20: STAT3 (biochemical pActivity 4.35)
PMID26394986-Compound-13: STAT3 (biochemical pActivity 4.67; cellular pActivity 4.46)
STAT3-IN-20: STAT3 (biochemical pActivity 4.8)
S3I-1757: STAT3 (biochemical pActivity 4.82)
Salicylic acid derivative 3: STAT3 (biochemical pActivity 4.89); STAT1 (biochemical pActivity 4.96)
BP-1-102: STAT3 (biochemical pActivity 4.97; cellular pActivity 5.17)
Salicylic acid derivative 7: STAT3 (biochemical pActivity 5.0)
ML115 Analog: STAT3 (biochemical pActivity 5.16)
STAT3-SH2 domain inhibitor 1: STAT3 (biochemical pActivity 5.3)
SH5-07: STAT3 (biochemical pActivity 5.33)
